Transcription factor: LIN28B (lin-28 RNA binding posttranscriptional regulator B)
Species: Homo sapiens
Database: ChEA3 tissue library, pancreas
Content: genes co-expressed with the factor in samples of this tissue

Co-expressed genes (300):
IGF2BP1, PRTG, AMOT, PLA2G12B, TRIM71, COL26A1, TRIM24, UNC93A, F2, KDM5B, ZNF286A, FLRT3, TET1, NR6A1, CLDN19, COL4A6, LAPTM4B, HIC2, PLEKHA8, LDHB, FREM2, TGIF2, CBX2, MTTP, AKR1D1,
FBN3, SALL4, APOA1, EGFLAM, APOE, ACVR2B, C5, TSPAN6, N4BP2, FAT3, SP8, SOX11, NREP, APOA2, TEAD2, PCDHB2, CGA, SOX4, GLDC, TYRO3, ADAMTS19, CNTNAP4, GUCY1A2, MSANTD3-TMEFF1, DPY19L3,
HEPH, FRAS1, CCNJ, RCN2, PCDHB5, MACROH2A2, OTX2, AMHR2, CPN1, DBN1, APOC1, CAVIN4, SELENOP, SMLR1, COL4A5, AC104131.1, HYCC1, CDH6, LAMA1, CDH2, KCNH5, FREM1, ZFP42, MEX3A, ARID3B,
NCAPD2P1, AK4, IDH1, SPMIP5, TF, CTD-2265D6.2, DIPK2A, NLGN4X, QPRT, EPHA6, PCDHGB4, SOAT2, ADH5, ZNF48, IPO5P1, ACSS3, LYPD6B, FZD5, MAGED4B, CCDC8, LIN28A, NIPSNAP1, PLSCR5, GYG2, AGO1,
OR4K8P, DNMT3A, DCPH1, PAPSS1, TRIL, SERPINH1, TBX20, VWCE, CCDC141, ARL5B, B3GALT1, FLRT2, GPC3, H3C12, PURG, TUBB2B, SERINC5, GTF2IP4, TMSB15A, FGB, TBL1XR1, E2F5, SLC2A3, APOB, IGDCC4,
PANK1, PABPC4L, PARD6G, RPS3AP42, FBLN1, BIN1, PITX2, UNC5C, GAL3ST3, H3C6, RP11-235G24.2, ARID3A, SMIM10L2A, ADGRL3, MEGF10, UGT3A1, PTPN5, STK26, FABP1, TLN2, RNASEH1P1, TMEM98, PGAM1P9, BTN1A1, AGPAT4,
LRIG3, TUBB3, LRP6, YPEL4, DSC2, ZNF738, H1-5, H3C8, NEUROG3, TMEM35A, ZNF560, COL21A1, LYPD6, LIN7A, UBTD2, SLC22A7, FZD7, VTN, DCX, FAM151A, ISX, COL25A1, OR4E1, SNCAIP, MEP1A,
KLHL13, CRACD, ANGPT2, ASGR2, DCAF12L2, KLHDC8B, BAMBI, CKAP4, FOXA1, CEBPA, SLC2A14, KDM6A, SLC2A7, HMGA2, MFAP2, SINHCAF, CBS, PGA4, LRP2, MARCKSL1, CTD-2005D20.1, LLGL1, SORD, PLS3, PXDN,
MEST, HPX, ROR2, RCOR2, RBBP4, RELN, GLYATL1, PGA5, KDM1A, MYH10, ARHGAP42, CBX5, CTD-2342I9.1, SYTL5, CLDN6, ADGRA3, GPR161, SSC4D, GREB1, SLN, SLIT3, TTC6, LRRTM1, RHOU, NPY1R,
WEE1, EXOC7, TMTC4, SMTNL2, OR4K7P, PLCL1, GRIP1, HTR1E, ZNF74, CSRP2, APOM, DUSP9, SMO, IGSF3, ADGRL2, SBK1, DUSP5, NHSL1, EXTL2, IGDCC3, VCAN, HNRNPLL, CYP4X1, GATA4, PLG,
TMEM215, ENAH, ATP11C, PRSS35, P3H1, LRRN1, ZC4H2, FIGNL2, SERPINA11, DPYS, RP11-415I12.2, PTN, AC243790.1, GCNT1, SMARCAD1, HABP2, KEL, MBL2, MYL3, USP22, SALL1, CASK, CD276, RP11-350D17.3, GATA6,
XKRX, CECR2, TMEM200C, NINL, FGD6, CCDC160, CRISPLD1, CRHBP, SLC51B, FMO1, NXPH2, ADAMTS9, DCHS1, ZNF260, NAALAD2, ARHGAP42P2, GUCA1A, HNF4A, ART5, SHF, PON2, H2BC10, ZBTB39, PTPRG, H3C13
